# TG(18:3(9Z,12Z,15Z)/18:1(11Z)/18:3(9Z,12Z,15Z))[iso3]

Organism: Homo sapiens
Source: Harmonizome dataset HMDB Metabolites of Enzymes
Set type: metabolite
Association: protein-metabolite associations by manual literature curation
Measurement: association by literature curation

Genes (26):
- PNLIPRP1 (pancreatic lipase related protein 1)
- P4HB (prolyl 4-hydroxylase subunit beta)
- MOGAT2 (monoacylglycerol O-acyltransferase 2)
- DGAT2 (diacylglycerol O-acyltransferase 2)
- PNPLA3 (patatin like domain 3, 1-acylglycerol-3-phosphate O-acyltransferase)
- PNLIP (pancreatic lipase)
- LIPF (lipase F, gastric type)
- PNLIPRP3 (pancreatic lipase related protein 3)
- CES1 (carboxylesterase 1)
- PNPLA4 (patatin like domain 4, phospholipase and triacylglycerol lipase)
- GPAT3 (glycerol-3-phosphate acyltransferase 3)
- LIPE (lipase E, hormone sensitive type)
- LIPG (lipase G, endothelial type)
- APOC2 (apolipoprotein C2)
- MGLL (monoglyceride lipase)
- DGAT1 (diacylglycerol O-acyltransferase 1)
- MOGAT1 (monoacylglycerol O-acyltransferase 1)
- MTTP (microsomal triglyceride transfer protein)
- PLB1 (phospholipase B1)
- CEL (carboxyl ester lipase)
- PNLIPRP2 (pancreatic lipase related protein 2 (gene/pseudogene))
- LPL (lipoprotein lipase)
- LIPC (lipase C, hepatic type)
- PNPLA2 (patatin like domain 2, triacylglycerol lipase)
- PLIN4 (perilipin 4)
- MOGAT3 (monoacylglycerol O-acyltransferase 3)

Link: http://www.hmdb.ca/metabolites/HMDB10502
